# positive regulation of leukocyte chemotaxis

Organism: Gallus gallus
Source: Gene Ontology annotations
Aspect: biological process
Evidence codes: IEA electronic annotation

Any process that activates or increases the frequency, rate, or extent of leukocyte chemotaxis.

Genes annotated directly (3):
- EDN3 (endothelin 3): involved in, IEA
- EDN2 (endothelin 2): involved in, IEA
- F7 (coagulation factor VII): involved in, IEA

Further genes annotated to more specific terms (31):
- RIPOR2 (RHO family interacting cell polarization regulator 2)
- ADAM10 (ADAM metallopeptidase domain 10)
- ADAM17 (ADAM metallopeptidase domain 17)
- PTK2B (protein tyrosine kinase 2 beta)
- PGF (placental growth factor)
- CCR2 (C-C motif chemokine receptor 2)
- CREB3L4 (cAMP responsive element binding protein 3 like 4)
- VEGFA (vascular endothelial growth factor A)
- MCU (mitochondrial calcium uniporter)
- DAPK2 (death associated protein kinase 2)
- STK39 (serine/threonine kinase 39)
- GAS6 (growth arrest specific 6)
- NCKAP1L (NCK associated protein 1 like)
- CCR5 (C-C motif chemokine receptor 5)
- MOSPD2 (motile sperm domain containing 2)
- SWAP70 (switching B cell complex subunit SWAP70)
- VEGFC (vascular endothelial growth factor C)
- TRPV4 (transient receptor potential cation channel subfamily V member 4)
- IL12A (interleukin 12A)
- ANO6 (anoctamin 6)
- LGMN (legumain)
- DNM1L (dynamin 1 like)
- CMKLR1 (chemerin chemokine-like receptor 1)
- CALR (calreticulin)
- RAC1 (ras-related C3 botulinum toxin substrate 1 (rho family, small GTP binding protein Rac1))
- C1QBP (complement C1q binding protein)
- S100A14 (S100 calcium binding protein A14)
- WNK1 (WNK lysine deficient protein kinase 1)
- CD74 (CD74 molecule)
- MSTN (myostatin)
- PLA2G7 (phospholipase A2 group VII)

Identifier: GO:0002690
Synonyms: positive regulation of immune cell chemotaxis; positive regulation of leucocyte chemotaxis; up regulation of leukocyte chemotaxis; up-regulation of leukocyte chemotaxis; upregulation of leukocyte chemotaxis
Parent terms: is a positive regulation of leukocyte migration; is a regulation of leukocyte chemotaxis; is a positive regulation of chemotaxis
Regulates: positively regulates leukocyte chemotaxis
Child terms with annotated genes: positive regulation of macrophage chemotaxis (3); positive regulation of mast cell chemotaxis (4); positive regulation of granulocyte chemotaxis (10); positive regulation of monocyte chemotaxis (8); positive regulation of lymphocyte chemotaxis (5); positive regulation of dendritic cell chemotaxis (4)
